GO0009410 response to xenobiotic stimulus
Mus musculus, miEAA, miRWalk GO mature

microRNAs (3):
- mmu-miR-124-3p
- mmu-miR-375-3p
- mmu-miR-451a
